Organism: Homo sapiens
Source: Enrichr library ProteomicsDB 2020
Set type: proteins with high abundance in a cell line or tissue by mass spectrometry
Resource: https://www.proteomicsdb.org/

Genes (537):
AARS1 ABAT ABCB6 ABCC1 ABCC4 ABHD10 ABHD11 ABHD5 ACAA1 ACAD9 ACADSB ACADVL ACAT1 ACO2 ACOX1 ACP3 ACSM3 ACY1 ADAM15 ADAT1 AGO3 AGTRAP AHDC1 AIDA AIFM1
AK2 AK3 AK4 AKR1A1 ALDH3A2 ALDH6A1 ALDH9A1 ALG11 ALG6 ALG8 ALKBH7 AMACR AMZ2 ANK3 ANKRD16 APEX1 APOBEC3F ARFGEF3 ARFIP2 ARFRP1 ARG2 ARHGAP39 ARHGEF17 ARL6IP5 ARMC10
ARVCF ASAH1 ASNS ATAD3A ATP1B1 ATP5F1B ATP5F1C ATP5MF ATP5PB ATP5PO ATP6V0A1 ATP7A ATPAF2 AUH B3GALT6 BCAT2 BCKDK BKGD BPHL BPNT1 BPNT2 C5orf15 C8orf82 CAB39L CABP7
CANT1 CASZ1 CAT CBFA2T2 CBR4 CBX6 CBX8 CCPG1 CD81 CD9 CDH1 CDS1 CISD1 CISD3 CKB CKMT1B CLDN7 CLGN CLPP CMBL CMC2 CNDP2 CNNM4 COG2 COG3
COX20 COX6C COX7A2 COX8A CPNE3 CPT2 CROT CS CSPP1 CTBS CYB561 CYB5A CYB5R1 CYC1 CYCS DARS2 DBT DCAF11 DCAKD DCXR DECR2 DGKE DGKH DHODH DHRS13
DHRS7 DKC1 DLAT DLD DMAC2L DNAJA3 DNAJC19 DNAJC25 DPP7 DTNB ECH1 ECHDC3 ECHS1 ECI1 ECI2 EEF1A2 ELMOD2 ENTPD6 EPB41L4B EPB41L5 EPC1 EPHX1 EPHX2 EPRS1 ERG28
ERGIC1 ERLIN2 ERP44 ESD ETFA ETFB ETFDH EVI5 EXD2 EXOG FAAH FAAP100 FAHD1 FAM120C FARP2 FBL FBLL1 FBXL17 FBXL8 FBXO11 FCER1G FECH FH FITM2 FOXA1
FPGT FTH1 FXYD3 GABARAPL1 GALNT7 GAMT GAR1 GATAD1 GBA1 GCAT GDF15 GDPD1 GFM2 GGCT GLRX2 GLUD1 GNL3 GOLM2 GOT2 GPAM GPT2 GRB10 GRHL2 GRHPR GSR
GSTM3 GSTZ1 GTF2IRD1 H1-5 H2AC21 HADH HADHA HADHB HAGH HDAC8 HDDC3 HDHD3 HEXB HIBADH HIGD2A HINT2 HSCB HSD11B2 HSD17B10 HSD17B8 IARS2 IBA57 IDH2 IFRD1 IFRD2
IFT172 ILF2 ILF3 IRF2BPL ISOC2 ITGB8 IVD KAT2A KDM1B KDM6A KIAA1191 KRTCAP2 L2HGDH LARP6 LATS1 LIMCH1 LIN7A LMAN1 LMAN2 LMNB1 LMTK2 LONP1 LONP2 LPCAT3 LRRK1
LYPLAL1 LYRM7 LYST MACROH2A1 MACROH2A2 MAL2 MANBA MANSC1 MANSC4 MAOA MAOB MARCHF5 MARS2 MB MBLAC2 MBOAT2 MCRS1 MDH2 MECR MED18 MGAT2 MGST1 MGST2 MIF MLLT1
MLYCD MMAB MME MPDU1 MPI MRPL14 MRPL15 MRPL16 MRPL20 MRPL23 MRPL27 MRPL37 MRPL38 MRPL4 MRPL42 MRPL51 MRPS17 MRPS22 MRPS30 MRPS34 MSI2 MSRB2 MT-CO2 MT-CYB MT-ND1
MT-ND5 MTCH2 MTFMT MTG1 MTIF3 MTX3 MYBBP1A MYO1C MYO6 NAAA NAGLU NANS NARS1 NARS2 NAT14 NAXD NAXE NBEAL1 NDEL1 NDRG2 NDUFA12 NDUFA13 NDUFA8 NDUFAF5 NDUFAF6
NDUFB3 NDUFB4 NDUFS2 NDUFS8 NDUFV1 NEO1 NFIB NFIX NIPA2 NIPSNAP1 NIPSNAP2 NIPSNAP3A NME2P1 NME3 NOP56 NOP58 NRP1 NSA2 NT5DC2 NTPCR NUCB2 NUDT19 OCIAD1 OCIAD2 OGDH
OMA1 OPLAH OSBPL5 OXCT1 PAM16 PARK7 PARS2 PC PCCA PCCB PCK2 PDCD6 PDF PDHA1 PDHB PDK1 PDK2 PDPK1 PDYN PECR PHB2 PHF12 PHF21A PHGDH PHYH
PICK1 PIGG PIGN PIGX PLCB4 PLGRKT PLXNA2 PNPLA2 PNPLA8 PNPO POMGNT1 PPA2 PPOX PRDX2 PRDX3 PRDX4 PRDX5 PRKD1 PRKDC PRMT6 PRSS8 PRUNE2 PSAT1 PSPH PTPMT1
PTPRF PTRH1 PTS PURA PYCR1 PYCR2 PYCR3 R3HDM4 RCC1 RDH11 RDH14 REST RHOT1 RMDN3 RO60 RPF2 RPL22L1 RPL23A RPL26 RPL27 RPL36 RPP30 RPS27L RTTN SAP30L
SCAP SDHC SDR39U1 SEC61G SELENBP1 SENP6 SEPSECS SEPTIN3 SFXN1 SFXN2 SFXN4 SHMT2 SIAE SIK2 SLC25A1 SLC25A10 SLC25A11 SLC25A15 SLC25A16 SLC25A21 SLC25A22 SLC25A4 SLC30A5 SLC35A3 SLC35B3
SLC35F3 SLC7A11 SLC9A1 SMPDL3B SMYD3 SNRPD3 SNTB2 SNU13 SNX14 SORD SPHK2 SPRYD4 SPTBN2 SREBF2 ST3GAL1 ST7 STARD13 STEAP1 STEAP2 STX4 SUCLG1 SYNJ2BP TANC1 TARS3 TBC1D24
TBX3 TECR THEM4 THNSL1 TIMM13 TIMM9 TK2 TLCD1 TM9SF1 TMBIM6 TMED10 TMED2 TMED4 TMED7 TMEM123 TMEM168 TMEM192 TMEM201 TMEM205 TMEM50A TMEM65 TMEM68 TMPPE TMT1A TNRC18
TNRC6C TOM1L1 TOMM6 TPCN1 TRAP1 TRIM28 TRMU TRNT1 TRUB1 TRUB2 TSPAN13 TST TSTD1 TTC19 TTC21B TUFM TXNRD2 UAP1 UBN2 UFSP2 ULK3 UQCC6 UQCRC1 UQCRC2 USP54
VDAC1 VDAC2 VDAC3 XPA XPNPEP3 XPOT XYLB YBEY ZBTB2 ZBTB25 ZBTB7B ZDHHC3

Set: Prostate LNCaP BTO:0001321 LnCap R3
